Organism: Homo sapiens
Source: DSigDB
Evidence: PubChem bioassay activity

Targets (4):
- HPGD (15-hydroxyprostaglandin dehydrogenase): Potency 15.8489 uM
- MAPT (microtubule associated protein tau): Potency 25.1189 uM
- POLK (DNA polymerase kappa): Potency 3.9811 uM
- TDP1 (tyrosyl-DNA phosphodiesterase 1): Potency 3.2643 uM

Compound: CHEBI:71224
